Organism: Homo sapiens
Source: Enrichr library DisGeNET
Set type: genes associated with a disease
Resource: https://www.disgenet.org

Genes (11):
ATP12A, ATP4A, CBLIF, DNAH8, FLVCR1, FUT6, GAST, HLA-C, PTPN22, TCN2, WG

Gene list: Anemia, Pernicious
